Organism: Homo sapiens
Source: Harmonizome dataset DisGeNET Gene-Disease Associations
Set type: disease
Association: gene-disease associations curated from genetic association studies
Measurement: genetic association by data aggregation from genome-wide association and other genetic association studies

Genes (7):
CDKL5, GRIA2, SOST, CXCL8, NPPA, CDA, CLIP1

Set: Craniodiaphyseal Dysplasia
An osteosclerosis that results_in increased calcium concentration located_in skull which decreases the size of cranium foramina and cervical spinal canal. (Human Disease Ontology, DOID_0080032)
Link: https://www.disgenet.org/browser/0/1/0/C0410539
